Organism: Drosophila melanogaster
Source: FlyBase phenotype annotations (phenotypic class, or the anatomical structure affected)

Genes whose perturbation gives this phenotype (1):
- Pph13 (PvuII-PstI homology 13): Pph13<hazy> PMID:12900454

Phenotype: subrhabdomeral cisterna
